GO term: guanosine tetraphosphate biosynthetic process
Species: Arabidopsis thaliana
Database: Gene Ontology annotations
Description: The chemical reactions and pathways resulting in the formation of guanine tetraphosphate (5'-ppGpp-3'), a derivative of guanine riboside with four phosphates.
Identifier: GO:0015970
Synonyms: guanosine tetraphosphate (5'-ppGpp-3') biosynthesis; guanosine tetraphosphate (5'-ppGpp-3') biosynthetic process; guanosine tetraphosphate anabolism; guanosine tetraphosphate biosynthesis; guanosine tetraphosphate formation; guanosine tetraphosphate synthesis
Parent terms: is a purine ribonucleotide biosynthetic process; is a guanosine tetraphosphate metabolic process; is a purine ribonucleoside bisphosphate biosynthetic process
Aspect: biological process
Evidence codes: IGI genetic interaction; IMP mutant phenotype

Genes annotated directly (1):
- RSH3: acts upstream of or within, IGI with RSH2, CRSH, RSH1 PMID:26908759; IMP PMID:26908759
